Metabolism: lipid: lipase
Caenorhabditis elegans, WormCat

Genes (27):
lips-13, lipl-3, lipl-2, lips-8, lipl-7, fil-2, lips-10, lips-7, lipl-4, lipl-8, lips-1, lips-12, lipl-6, atgl-1, lips-17, lips-5, trcs-1, lipl-1, lips-2, fil-1, hosl-1, lips-11, lips-6, lips-15, lips-9,
lipl-5, lips-3
